# hsa-miR-4762-5p

Organism: Homo sapiens
Source: Harmonizome dataset TargetScan Predicted Conserved microRNA Targets
Set type: microRNA
Association: target gene-microRNA associations predicted using conserved miRNA seed sequences
Measurement: association by computational motif search

Genes (380):
LPAR4, ZNF641, PRIMPOL, SDCBP2, SNAP29, FAXC, SLC37A4, CASD1, SOCS7, PGRMC2, FOXK2, MEX3B, ATP8B4, SLA2, AFDN, ZSWIM6, UTP15, F9, SLC71A2, FGF7, TRIM67, DAZAP2, ATP2C1, ST8SIA4, TPH2,
TMEM121B, GNPNAT1, HDGFL3, PRG4, NLK, PDZRN3, LINC02909, CIT, LRRC59, SPA17, ARHGAP21, PLRG1, SAR1B, BZW1, GPATCH8, EPB41L5, SNRPF, TDRD6, APPL1, GNG12, ZNF654, CEP350, VCF1, POU2F3, SCYL2,
HMGB1, PKP4, NRN1, DCLK3, ZCCHC8, RUNX1T1, FAT1, FAT3, SLC16A6, PAX6, SLC39A10, FBXO24, MRPL35, CLHC1, LACC1, E2F3, RB1CC1, ZNF217, MBTPS1, ZSCAN20, VAPA, USP42, AJUBA, ADCY1, DENND10,
ATP7A, CEMIP2, REPIN1, RSF1, FBN2, MCM9, SHOC2, ZBTB34, SLC25A42, NUCKS1, UBFD1, ARHGAP36, BTN3A2, SH3PXD2A, TFCP2, THSD7A, JAG1, MGAT4A, HOOK3, YWHAB, FHIP1A, RNF44, NMNAT2, FBXO28, MEGF11,
AKIP1, HNRNPC, LRRC4, G3BP1, PAFAH1B1, NDUFAF3, SP2, RICTOR, BIVM, GSR, AQP4, DPP8, CUL5, RIC8B, SLC25A25, CLCN5, SAP18, IRF2, CLLU1-AS1, ZNF280C, PPP1CB, ACSL3, C1orf116, CEP112, SMIM13,
ARPP19, EIF2S2, ABHD2, RERG, RTF1, CALD1, HOXA9, CCNY, ZNF26, DHX9, TMPRSS11BNL, CHIC1, ICA1L, SP5, LSM14A, UBE2D3, CLK3, NFYB, PPP1R8, KLF13, NAMPT, BICRAL, LAMP2, TRAF7, TFDP2,
PTPRT, CCNJ, ARFIP1, NUMBL, RBMS1, GRM5, ISLR2, ARHGEF26, CTBP2, AEBP2, DIXDC1, AGO1, UBE2J1, SOX8, MEGF9, CALM3, BCL2L2, SENP5, UBE2F, TRIM13, SDK2, CCND2, PHF20, OPCML, MARCKSL1,
KDM4B, RANBP2, CILK1, SMG1, CDR2L, NLN, DLX3, DCUN1D5, TCF12, TULP4, SORBS1, SMCO4, TIMM44, SLC26A4, SNAP23, RNF185, PHIP, RBFOX1, NRIP1, DHDDS, ZNF704, BAHCC1, ATF7, FGF12, SYNJ2,
RNF13, MRPL42, RAB40B, TMEM200B, PAK2, NUMA1, LCA5, STK24, GEN1, PSEN1, RPL15, SLITRK1, CASK, PNRC2, SOX9, ILDR2, NADK2, MIER2, SETD6, CTDNEP1, HNRNPA1, STRN, TSEN15, SHE, RBM12,
STK35, UTY, MED13, FAM124A, C1orf198, GSPT1, ANP32A, DDX5, KDM6A, ZNF276, ANKRD28, PPP1R10, EFR3A, EXTL3, TMTC3, TRPS1, HOXA3, TM9SF3, SORL1, STXBP5L, HECW2, PRPF40A, TENM4, TRIM44, LCOR,
MAN1A1, SLC4A8, SPIN3, PAQR7, CIROZ, ACVR2B, TCAF1, ONECUT2, ZFP3, MTCH2, AKAP12, RHOQ, UBN1, KDM7A, MACROD2, IDE, ATP2B2, ELOB, LPCAT2, RGS5, KRIT1, HECA, CD93, MTDH, EIF4E,
IPO5, TACC1, SOX5, FAM76A, ZEB1, KCNK10, SLC8A2, CDV3, TCEANC2, LIN52, JUN, FXR2, STK11, RAD23B, GALNT1, PDE3B, FOXP2, TFAP2B, DGCR8, CCSER2, TPRG1, LRAT, ATP13A3, CCDC85C, SOX4,
NPR3, CACNB2, SLITRK4, SOX11, SMARCC1, ZIC1, CENPBD1P, CCNT2, MGA, C18orf54, ARID3B, MAPK1IP1L, PRICKLE1, SRP19, RPRD1A, OTUD5, CAPN5, SMAD4, CELF2, LDB1, MIB1, ATAD2B, LEPROT, PCGF3, RC3H1,
PSMA5, SLC1A2, COL26A1, TIMP3, STXBP5, SPTLC3, SSPN, KLHL15, PPM1A, EDAR, GAGE1, SC5D, GDA, ANTXR2, OXNAD1, L2HGDH, DNAL1, YTHDF3, MCTP2, MXD1, EPM2AIP1, ARHGAP26, TMEM106B, SLAIN2, TNRC6B,
FZD1, IRAK3, NEGR1, SLC7A11, TMEM123, PTPN14, RBBP4, IL17RD, ATP2B4, NSL1, OSTM1, NAA50, EPHA5, PRRG4, TMEM26, ERP44, CDK6, PRTG, NEUROD2, NCAM1, AQP2, BRWD1, ATP11A, SH3TC2, RPS6KA3,
TMOD2, ZNF652, DYNC1LI2, ARHGAP31, MLLT6

Link: http://www.targetscan.org/cgi-bin/targetscan/vert_70/targetscan.cgi?mirg=hsa-miR-4762-5p
